# Stridor

Organism: Homo sapiens
Source: DisGeNET, all sources
Class: Sign or Symptom

Score 0.3 or more (2):
- GSTP1 (glutathione S-transferase pi 1)
- IL4 (interleukin 4)

Score 0.1 to 0.3 (24):
- CHAT (choline O-acetyltransferase)
- COL13A1 (collagen type XIII alpha 1 chain)
- FLNA (filamin A)
- MECP2 (methyl-CpG binding protein 2)
- MUSK (muscle associated receptor tyrosine kinase)
- MYO9A (myosin IXA)
- SCN4A (sodium voltage-gated channel alpha subunit 4)
- SLC18A2 (solute carrier family 18 member A2)
- SLC18A3 (solute carrier family 18 member A3)
- SLC25A1 (solute carrier family 25 member 1)
- SNAP25 (synaptosome associated protein 25)
- VAMP1 (vesicle associated membrane protein 1)
- MAP3K7 (mitogen-activated protein kinase kinase kinase 7)
- TSPYL1 (TSPY like 1)
- PAX8 (paired box 8)
- COQ2 (coenzyme Q2, polyprenyltransferase)
- SEPSECS (Sep (O-phosphoserine) tRNA:Sec (selenocysteine) tRNA synthase)
- TRPV4 (transient receptor potential cation channel subfamily V member 4)
- SLC5A7 (solute carrier family 5 member 7)
- SCARF2 (scavenger receptor class F member 2)
- TBCK (TBC1 domain containing kinase)
- SLC52A3 (solute carrier family 52 member 3)
- SYT2 (synaptotagmin 2)
- AGRN (agrin)

Score below 0.1, mostly text-mined (5):
- TPO (thyroid peroxidase)
- CSF2 (colony stimulating factor 2)
- LAMC2 (laminin subunit gamma 2)
- PLEC (plectin)
- SCO2 (synthesis of cytochrome C oxidase 2)

UMLS: C0038450
